Organism: Homo sapiens
Source: miEAA, NPInter mature

microRNAs (35):
- hsa-miR-1303
- hsa-miR-1270
- hsa-miR-298
- hsa-miR-708-3p
- hsa-miR-4297
- hsa-miR-620
- hsa-miR-219a-1-3p
- hsa-miR-342-3p
- hsa-miR-3173-3p
- hsa-miR-513b-5p
- hsa-miR-586
- hsa-miR-665
- hsa-miR-494-3p
- hsa-miR-493-3p
- hsa-miR-4289
- hsa-miR-33b-3p
- hsa-miR-3163
- hsa-miR-552-3p
- hsa-miR-624-3p
- hsa-miR-1284
- hsa-miR-185-3p
- hsa-miR-539-5p
- hsa-miR-27b-3p
- hsa-miR-155-3p
- hsa-miR-513a-3p
- hsa-miR-3144-3p
- hsa-miR-4261
- hsa-miR-376c-3p
- hsa-miR-765
- hsa-miR-33a-3p
- hsa-miR-658
- hsa-miR-4306
- hsa-miR-27a-3p
- hsa-miR-1286
- hsa-miR-657

microRNA set: PCP4
